Set: CP-654577
Species: Homo sapiens
Database: Harmonizome dataset CTD Gene-Chemical Interactions
Link: http://ctdbase.org/detail.go?type=chem&acc=C477330
Set type: chemical
Association: gene-chemical associations by manual literature curation
Measurement: association by literature curation

Genes (10):
- ERBB2 (erb-b2 receptor tyrosine kinase 2)
- CCND3 (cyclin D3)
- RB1 (RB transcriptional corepressor 1)
- CDKN1B (cyclin dependent kinase inhibitor 1B)
- AKT1 (AKT serine/threonine kinase 1)
- CCND2 (cyclin D2)
- MAPK1 (mitogen-activated protein kinase 1)
- CCNE1 (cyclin E1)
- MAPK14 (mitogen-activated protein kinase 14)
- MAPK3 (mitogen-activated protein kinase 3)
